MRPL37
Homo sapiens, miEAA, NPInter mature

microRNAs (54):
hsa-miR-127-5p, hsa-miR-130a-3p, hsa-miR-146a-3p, hsa-miR-146b-3p, hsa-miR-154-3p, hsa-miR-181b-3p, hsa-miR-1827, hsa-miR-190a-5p, hsa-miR-190b-5p, hsa-miR-1914-3p, hsa-miR-193b-3p, hsa-miR-1972, hsa-miR-205-3p, hsa-miR-23a-3p, hsa-miR-23b-3p, hsa-miR-23c, hsa-miR-25-3p, hsa-miR-29a-3p, hsa-miR-29b-2-5p, hsa-miR-29c-3p, hsa-miR-3065-3p, hsa-miR-31-3p, hsa-miR-3159, hsa-miR-3184-5p, hsa-miR-3190-5p,
hsa-miR-323b-3p, hsa-miR-33a-3p, hsa-miR-33b-3p, hsa-miR-346, hsa-miR-3529-5p, hsa-miR-363-5p, hsa-miR-367-3p, hsa-miR-378a-5p, hsa-miR-378c, hsa-miR-379-3p, hsa-miR-409-5p, hsa-miR-4262, hsa-miR-454-3p, hsa-miR-487a-3p, hsa-miR-493-5p, hsa-miR-543, hsa-miR-548x-3p, hsa-miR-576-3p, hsa-miR-580-3p, hsa-miR-593-3p, hsa-miR-603, hsa-miR-610, hsa-miR-615-3p, hsa-miR-634, hsa-miR-708-3p,
hsa-miR-767-3p, hsa-miR-922, hsa-miR-92a-1-5p, hsa-miR-92b-3p
